Organism: Mus musculus
Source: MSigDB 2026.2.Mm, Mammalian Phenotype Ontology

Members (83):
- Adora2a (adenosine A2a receptor)
- Adprs (ADP-ribosylserine hydrolase)
- Akt1s1 (AKT1 substrate 1)
- Apoe (apolipoprotein E)
- Apold1 (apolipoprotein L domain containing 1)
- Aqp4 (aquaporin 4)
- C3 (complement component 3)
- Cacna1a (calcium channel, voltage-dependent, P/Q type, alpha 1A subunit)
- Camk2a (calcium/calmodulin-dependent protein kinase II alpha)
- Cav1 (caveolin 1, caveolae protein)
- Cd1d1 (CD1d1 antigen)
- Cd40 (CD40 antigen)
- Cd40lg (CD40 ligand)
- Cdkn1a (cyclin dependent kinase inhibitor 1A)
- Cnr1 (cannabinoid receptor 1)
- Cntf (ciliary neurotrophic factor)
- Cst3 (cystatin C)
- Cx3cl1 (C-X3-C motif chemokine ligand 1)
- Dapk1 (death associated protein kinase 1)
- Egr1 (early growth response 1)
- Enoph1 (enolase-phosphatase 1)
- Entpd1 (ectonucleoside triphosphate diphosphohydrolase 1)
- Esm1 (endothelial cell-specific molecule 1)
- F11 (coagulation factor XI)
- F12 (coagulation factor XII (Hageman factor))
- F2rl1 (F2R like trypsin receptor 1)
- Faim2 (Fas apoptotic inhibitory molecule 2)
- Folh1 (folate hydrolase 1)
- Gpx1 (glutathione peroxidase 1)
- Gpx3 (glutathione peroxidase 3)
- Gsn (gelsolin)
- Herpud1 (homocysteine-inducible, endoplasmic reticulum stress-inducible, ubiquitin-like domain member 1)
- Hspa12a (heat shock protein family A (Hsp70) member 12A)
- Hspa1b (heat shock protein family A (Hsp70) member 1B)
- Hsph1 (heat shock 105kDa/110kDa protein 1)
- Hyou1 (hypoxia up-regulated 1)
- Il10 (interleukin 10)
- Il18 (interleukin 18)
- Ilvbl
- Itgam (integrin alpha M)
- Itprip (inositol 1,4,5-triphosphate receptor interacting protein)
- Kcnk2 (potassium channel, subfamily K, member 2)
- Malat1 (metastasis associated lung adenocarcinoma transcript 1 (non-coding RNA))
- Mapk8ip1 (mitogen-activated protein kinase 8 interacting protein 1)
- Mir326 (microRNA 326)
- Mmp9 (matrix metallopeptidase 9)
- Mrpl3 (mitochondrial ribosomal protein L3)
- Nbeal2 (neurobeachin-like 2)
- Ndrg4 (N-myc downstream regulated gene 4)
- Neil3 (nei like 3 (E. coli))
- Nfe2l2 (nuclear factor, erythroid derived 2, like 2)
- Nos1 (nitric oxide synthase 1, neuronal)
- Nos2 (nitric oxide synthase 2, inducible)
- Notch3 (notch 3)
- Nox4 (NADPH oxidase 4)
- Olfm1 (olfactomedin 1)
- Pacc1 (proton activated chloride channel 1)
- Panx2 (pannexin 2)
- Pla2g4a (phospholipase A2, group IVA (cytosolic, calcium-dependent))
- Plat (plasminogen activator, tissue)
- Pld1 (phospholipase D1)
- Plp2 (proteolipid protein 2)
- Plppr5 (phospholipid phosphatase related 5)
- Ppif (peptidylprolyl isomerase F (cyclophilin F))
- Prkcd (protein kinase C, delta)
- Pspn (persephin)
- Ptger2 (prostaglandin E receptor 2 (subtype EP2))
- Ptgs2 (prostaglandin-endoperoxide synthase 2)
- Rabep2 (rabaptin, RAB GTPase binding effector protein 2)
- Rtn4r (reticulon 4 receptor)
- Serpinf2 (serine (or cysteine) peptidase inhibitor, clade F, member 2)
- Slc8a3 (solute carrier family 8 (sodium/calcium exchanger), member 3)
- Snta1 (syntrophin, acidic 1)
- Stim2 (stromal interaction molecule 2)
- Stip1 (stress-induced phosphoprotein 1)
- Tlr2 (toll-like receptor 2)
- Tlr4 (toll-like receptor 4)
- Tmbim6 (transmembrane BAX inhibitor motif containing 6)
- Ucp2 (uncoupling protein 2 (mitochondrial, proton carrier))
- Unc13d (unc-13 homolog D)
- Ung (uracil DNA glycosylase)
- Uqcrc1 (ubiquinol-cytochrome c reductase core protein 1)
- Vwf (Von Willebrand factor)

Gene list: MP_ABNORMAL_RESPONSE_TO_CNS_ISCHEMIC_INJURY
altered response to lack of adequate blood flow, due to trauma or disease, to support the normal functioning of a tissue in the central nervous system
Exact source: MP:0003075
